Set: Rhinovirus B69 2A
Species: Homo sapiens
Database: Enrichr library Virus-Host PPI P-HIPSTer 2020
Set type: human proteins that interact, or are predicted to interact, with a virus or viral protein
Resource: http://phipster.org/

Genes (17):
- ATM (ATM serine/threonine kinase)
- BAG3 (BAG cochaperone 3)
- BRCA1 (BRCA1 DNA repair associated)
- F2 (coagulation factor II, thrombin)
- GRB2 (growth factor receptor bound protein 2)
- NPM1 (nucleophosmin 1)
- SFN (stratifin)
- SRC (SRC proto-oncogene, non-receptor tyrosine kinase)
- STAT1 (signal transducer and activator of transcription 1)
- STAT3 (signal transducer and activator of transcription 3)
- SUMO2 (small ubiquitin like modifier 2)
- YWHAB (tyrosine 3-monooxygenase/tryptophan 5-monooxygenase activation protein beta)
- YWHAE (tyrosine 3-monooxygenase/tryptophan 5-monooxygenase activation protein epsilon)
- YWHAG (tyrosine 3-monooxygenase/tryptophan 5-monooxygenase activation protein gamma)
- YWHAH (tyrosine 3-monooxygenase/tryptophan 5-monooxygenase activation protein eta)
- YWHAQ (tyrosine 3-monooxygenase/tryptophan 5-monooxygenase activation protein theta)
- YWHAZ (tyrosine 3-monooxygenase/tryptophan 5-monooxygenase activation protein zeta)
